CCN5 (Homo sapiens): relations recorded in MSigDB transcription factor motif sets

CCN5 has its expression controlled by NF1; RUNX1; ZEB1.